UGGAUAU
Rattus norvegicus, miEAA, miRBase Seed family mature

microRNAs (2):
rno-miR-376b-5p, rno-miR-376c-5p
